Organism: Homo sapiens
Source: Enrichr library BioPlex 2017
Set type: proteins that physically interact with the named protein or belong to its complex
Resource: http://bioplex.hms.harvard.edu/

Genes (20):
- APBA3 (amyloid beta precursor protein binding family A member 3)
- CAMKV (CaM kinase like vesicle associated)
- PRICKLE3 (prickle planar cell polarity protein 3)
- HIF1AN (hypoxia inducible factor 1 subunit alpha inhibitor)
- LZTS2 (leucine zipper tumor suppressor 2)
- GSPT2 (G1 to S phase transition 2)
- PIP4K2A (phosphatidylinositol-5-phosphate 4-kinase type 2 alpha)
- SUN2 (Sad1 and UNC84 domain containing 2)
- POC1B (POC1 centriolar protein B)
- GPBP1L1 (GC-rich promoter binding protein 1 like 1)
- ZNF428 (zinc finger protein 428)
- AHCYL2 (adenosylhomocysteinase like 2)
- TNFRSF19 (TNF receptor superfamily member 19)
- ARL6IP4 (ARF like GTPase 6 interacting protein 4)
- TNFRSF1A (TNF receptor superfamily member 1A)
- ARHGAP22 (Rho GTPase activating protein 22)
- TULP3 (TUB like protein 3)
- EAF1 (ELL associated factor 1)
- ZRANB2 (zinc finger RANBP2-type containing 2)
- DNAAF8 (dynein axonemal assembly factor 8)

Gene set: PIP4K2C
